Organism: Homo sapiens
Source: Gene Ontology annotations
Aspect: molecular function
Evidence codes: IEA electronic annotation; IMP mutant phenotype; ISS sequence or structural similarity

Genes annotated directly (3):
- GUCA1A: enables, IMP PMID:30622141; ISS; IEA
- GUCA1C: enables, IMP (has input GUCY2D) PMID:35328663
- GUCA1B: enables, ISS (part of cellular response to calcium ion; occurs in retinal rod cell; occurs in photoreceptor outer segment membrane); IEA

Further genes annotated to more specific terms (5):
- GUCA2A
- GUCA2B
- NCS1 (neuronal calcium sensor 1)
- NHERF4 (NHERF family PDZ scaffold protein 4)
- RCVRN (recoverin)

GO term: guanylate cyclase regulator activity
Modulates the activity of guanylate cyclase.
Identifier: GO:0030249
Parent terms: is a cyclase regulator activity
Child terms with annotated genes: guanylate cyclase activator activity (7); guanylate cyclase inhibitor activity (1)
